Organism: Drosophila melanogaster
Source: Gene Ontology annotations
Aspect: biological process
Evidence codes: IEA electronic annotation; IMP mutant phenotype; TAS traceable author statement

Genes annotated directly (2):
- BOD1 (Biorientation Defective 1): involved in, IMP PMID:27166630
- dnc (dunce): involved in, TAS PMID:14504657; IEA

Further genes annotated to more specific terms (12):
- me31B (maternal expression at 31B)
- wcy (wacky)
- eas (easily shocked)
- Fmr1 (Fragile X messenger ribonucleoprotein 1)
- sgg (shaggy)
- Atx2 (Ataxin-2)
- G9a (G9a)
- DopEcR (Dopamine/Ecdysteroid receptor)
- Btk (Bruton tyrosine kinase)
- AGO1 (Argonaute-1)
- simj (simjang)
- for (foraging)

GO term: nonassociative learning
A simple form of learning whereby the repeated presence of a stimulus leads to a change in the probability or strength of the response to that stimulus. There is no association of one type of stimulus with another, rather it is a generalized response to the environment.
Identifier: GO:0046958
Synonyms: unconditional response
Parent terms: is a learning
Child terms with annotated genes: habituation (11); sensitization (1)
